# GO0051572 negative regulation of histone h3 k4 methylation

Organism: Mus musculus
Source: miEAA, miRWalk GO mature

microRNAs (1):
- mmu-miR-425-5p
